Curated Gene Ontology annotations of one organism
Evidence codes: EXP inferred from experiment; IPI physical interaction; ISS sequence or structural similarity

ribulose bisphosphate carboxylase complex assembly (biological process, GO:0110102)
- rbcX (RuBisCO chaperone RbcX): involved in, IPI with UniProtKB:Q44176 PMID:20075914

1-deoxy-D-xylulose-5-phosphate reductoisomerase activity (molecular function, GO:0030604)
- dxr (1-deoxy-D-xylulose 5-phosphate reductoisomerase): enables, EXP PMID:11007968

protein binding (molecular function, GO:0005515)
- cbbL (Ribulose bisphosphate carboxylase large chain): enables, IPI with UniProtKB:A0A0H3K9R3 PMID:21765418; enables, IPI with UniProtKB:Q44212 PMID:21765418; enables, IPI with UniProtKB:Q44212 PMID:20075914
- rbcX: enables, IPI with UniProtKB:P00880 PMID:21765418

protein homodimerization activity (molecular function, GO:0042803)
- hemF (Oxygen-dependent coproporphyrinogen-III oxidase): enables, ISS

ribulose-bisphosphate carboxylase activity (molecular function, GO:0016984)
- cbbL: enables, EXP PMID:9882445; enables, EXP PMID:7922027

transaldolase activity (molecular function, GO:0004801)
- tal (Transaldolase): enables, ISS

carboxysome (cellular component, GO:0031470)
- ccmO (Carboxysome assembly protein CcmO): located in, ISS

plasma membrane-derived thylakoid membrane (cellular component, GO:0031676)
- isiA (Iron stress-induced chlorophyll-binding protein): located in, ISS

Organism: Synechococcus elongatus PCC 6301
